# peptidoglycan glycosyltransferase activity (GO:0008955)

Organism: Homo sapiens
Source: miEAA, GO Annotations indirect mature

microRNAs (27):
hsa-miR-4786-3p, hsa-miR-16-5p, hsa-miR-616-3p, hsa-miR-6871-3p, hsa-miR-124-5p, hsa-miR-1825, hsa-miR-627-3p, hsa-miR-3620-3p, hsa-miR-10b-5p, hsa-miR-3663-3p, hsa-miR-199a-5p, hsa-miR-3925-3p, hsa-miR-126-5p, hsa-miR-153-5p, hsa-miR-6749-3p, hsa-miR-4255, hsa-miR-124-3p, hsa-miR-1250-3p, hsa-miR-335-5p, hsa-miR-10a-5p, hsa-miR-199b-5p, hsa-miR-765, hsa-miR-4691-5p, hsa-miR-670-3p, hsa-miR-6792-3p,
hsa-miR-1238-3p, hsa-miR-665
